Organism: Homo sapiens
Source: Harmonizome dataset PFOCR Pathway Figure Associations 2023
Set type: pathway

Genes (8):
BMI1 CDK4 DMP1 JUNB MDM2 MYC TBX2 TBX3

Gene list: PMC2077852__F3
Dmp1 links the Rb and p53 pathways (Pathway Figure Optical Character Recognition, )
Study: PMC2077852
Link: https://pfocr.wikipathways.org/figures/PMC2077852__F3.html
